17389037-Tab3
Homo sapiens, Harmonizome dataset GeneSigDB Published Gene Signatures

Study: PMID:17389037
Link: http://genesigdb.org/genesigdb/signaturedetail.jsp?signatureId=17389037-Tab3
Set type: PubMedID
Association: gene-PubMedID associations by PubMedID of publication reporting gene signature
Measurement: association by data aggregation

Genes (141):
ACTA2, ACTG2, ADH1B, AK5, ANLN, ANXA1, ARID4B, ASPM, ATF3, ATP10D, ATP1A2, ATP2B1, B3GALNT1, BACH2, CADM1, CAV1, CCNE2, CCT5, CFD, CNN1, COL10A1, COL11A1, COL1A1, COL1A2, COL3A1,
COL5A2, CPB1, CRISPLD1, CRYAB, CSTF2T, CTHRC1, CX3CL1, CYB5R2, DDX60, DENND1B, DRC11, DTL, ECRG4, EGFR, EIF2AK1, ELF3, ELF5, EPB41L3, EPS15L1, FANCI, FBN1, FN1, FOS, FOSB, FUT8,
FYB2, GABRP, GDPD1, GHR, GLCCI1, GLRX3, GPM6B, HIVEP3, HMMR, HYCC1, ID4, IFIT3, IGHA1, INHBA, INTS7, IQCN, ITPR2, JUP, KCMF1, KRT14, KRT5, LRR1, LRRC15, MAMDC2, MAOA,
MCM9, MELK, MGAT2, MGP, MIR205, MLLT10, MMP7, MRPL3, MRPL44, MUCL1, MYH11, MYLK, NAA25, NBAS, NFIB, NTRK2, NUSAP1, PDZK1, PI15, PIGR, PLEKHS1, PNP, PRKCE, PROM1, PRR11,
PTN, RAB18, RAC1, RACGAP1, RALGPS2, RCAN1, RET, RHOQ, RMND1, ROPN1B, RORA, RPL31, RRP15, SAA1, SCGB2A2, SENP6, SERPINB5, SFRP1, SFRP4, SGMS1, SNORD118, SORBS1, STK4, SULF1, SYNM,
SYNPO2, TAGLN, TBCE, THAP6, TIGAR, TOP2A, TRNT1, UBE2D1, UBE2D2, UNC5B, VCAN, VOPP1, YBX3, ZBTB16, ZNF204P, ZNF573
